Fibromyocyte CL0000192
Homo sapiens, Enrichr library Azimuth Cell Types 2021

Set type: marker genes of a cell type
Resource: https://azimuth.hubmapconsortium.org/

Genes (15):
ALKAL1, CLU, CNN1, CSDC2, CSRP1, CST5, HSPB3, IGF1, MET, MYLK, PDLIM7, RAMP1, SCUBE1, SCX, TBC1D10A
